Organism: Caenorhabditis elegans
Source: WormEnrichr library GO Biological Process GeneRIF Predicted zscore
Set type: genes predicted for the term from their co-expression with genes already linked to it

Genes (200):
npp-6, hrde-1, C50F2.2, F46B6.5, rsa-2, nefr-1, sqv-5, ztf-20, gld-3, orc-1, swsn-7, T19B4.5, rme-2, B0511.12, plk-1, hira-1, Y77E11A.7, lin-54, ints-2, gon-14, ppm-1.D, npp-9, ntl-2.2, tim-1, npp-21,
gsox-1, efl-1, tbck-1, hsr-9, pup-2, K11H3.4, msh-6, Y43E12A.3, apr-1, pig-1, F56C9.6, F31F6.2, ifet-1, ani-2, spt-16, K12D12.5, crml-1, C50B6.3, memi-1, klp-19, sftb-1, wee-1.3, C32D5.10, sep-1, let-711,
T16G12.6, bltp-2, lin-13, rnp-8, cdk-2, srgp-1, set-21, nop-1, D1044.6, F54E12.2, zyg-9, clk-2, smc-6, mask-1, dna-2, Y53F4B.9, spd-5, T07C4.3, rrf-3, npp-7, emb-5, efa-6, mcm-3, top-2, dnsn-1,
F25G6.9, par-3, ulp-2, hcp-4, mre-11, math-33, dsh-2, prp-8, ythc-2, npp-14, nmy-2, wdr-5.3, drsh-1, ints-1, T23H2.3, rcor-1, rif-1.1, mex-1, npp-10, gld-4, glp-1, Y48G1C.8, spd-2, Y57A10A.31, tlk-1,
spr-5, ced-9, rad-54.L, smc-3, snpc-4, hcp-2, chs-1, cdt-2, ect-2, lotr-1, athp-2, orc-4, zen-4, sumv-1, smc-4, rga-3, apc-17, spdl-1, ced-3, isw-1, imb-3, deps-1, sur-2, aspm-1, F33E11.3,
R119.1, cye-1, gpa-16, pold-1, xpf-1, dog-1, gex-3, mcm-2, mes-4, F31F6.1, W04A8.6, ani-1, xpo-1, cpb-3, citk-2, let-99, pcaf-1, mel-28, sin-3, lex-1, hcp-1, sel-5, hda-1, lin-36, hcp-6,
rod-1, parp-1, ubr-5, kin-4, nemp-1, cbd-1, tbcd-1, rpn-1, gla-3, cyk-4, rmh-1, wago-1, apc-1, nos-1, usp-48, puf-8, pash-1, pole-1, trcs-2, pqn-59, zyg-12, par-4, scc-1, mip-2, F31F6.3,
duo-1, mcm-7, mut-7, scc-2, drp-1, sas-1, athp-1, gon-4, sgo-1, hpo-40, F26G1.1, nasp-2, duo-3, icp-1, rpn-2, mat-1, nos-3, him-1, cgh-1, npp-3, npp-15, brf-1, smgl-2, ctf-4, npp-8

Gene set: regulation of RNA metabolic process (GO:0051252)
